Transcription factor: TPRX1 (tetrapeptide repeat homeobox 1)
Species: Homo sapiens
Database: ChEA3 tissue library, upper GI
Content: genes co-expressed with the factor in samples of this tissue

Co-expressed genes (300):
CTB-2L9.1, SLCO1B7, AC017078.1, C1QTNF8, LRRC37A12P, RP11-57C19.6, CYP51A1P2, RPL7P17, VN1R31P, AC068522.4, RP11-357G3.2, CALHM3, POU2AF2, FCF1P7, HNRNPKP4, RPL17P45, TMEM132E, SYT6, KBTBD3, RPL7P3, PEX5L, PLAC1, VWC2L, TMEM200C, DHRS4L1,
NR0B1, CHAC2, HMGB1P45, KY, ISM1, RPL10AP5, ZNF829, IRS4, BRSK2, HSPB9, RNF180, KCNS2, SFTPC, PNMA5, RPS7P2, KLHL35, PHACTR3, CELF5, AMZ2P2, MAPK4, SMIM18, PHTF1, LINC02210, PCDHA7, CABP5,
RP11-146F11.4, ULBP1, RP1-188K17.2, HMGB3P18, NPM1P49, RIMS4, OR10G3, GJA8, PRKG2, PSAT1P1, MTND3P4, RP11-639F1.2, MTCYBP6, GOLGA8G, HAS1, RP11-270L13.1, MTND6P13, CYP2G2P, RPS7P3, PRPF38AP1, RP11-483E23.9, CRELD1, NDUFS5P6, NEURL1, RP11-230C9.1,
INTS6, RP11-104C4.6, PFN3, RP11-510I6.2, SLC4A8, GABRA6, RP11-335L23.2, ATXN3, FAM221A, FABP5P4, RP11-790J24.2, NFATC1, GALNT16, AF224669.3, OR52R1, KYNU, NDUFB10P1, RP3-435K13.1, CTD-3051L14.13, OR4C1P, PRODH2, RP11-215P8.1, OR1A2, RP11-313H3.1, HFM1,
B3GAT1, EIF1P2, ROCK1P1, OR51A3P, TRIM10, RP11-185H22.1, RPS3AP9, CTC-535M15.1, BTBD7P2, SUN5, TRIML1, RP11-143H17.1, RP1-8B22.2, NMBR, RP11-166O4.4, RP11-589C21.1, GALR3, AC005229.5, MEPE, RP11-142C4.5, MTCO2P2, SPMIP7, RP11-665E10.1, RNFT1P3, RP11-104D21.2,
RP4-654C18.1, C2CD4C, ELL2P2, HNRNPA1P54, MRPL42, RP11-180I4.1, RPL24P7, RP11-25D10.1, UBTFL3, SIGLEC30P, WDR38, OR5A1, RP11-380I20.2, MTND2P39, KLHDC9, MTCO3P5, G6PC1, CRYGEP, CCT8L1P, CCT8L2, LCE2A, RP3-450M14.1, RP3-428A13.1, RP11-436M15.1, MRPL57P1,
SRIP2, PRPS1P1, RP4-791K14.2, RP5-1136G13.1, AC006133.3, MTND1P24, RP11-512N21.1, SPATA31E3P, CTD-2521M24.13, RP11-323C15.1, RP11-583F24.5, CLK2P1, NDUFB4P8, GS1-388B5.4, EFCAB14P1, RP1-107N3.1, RP11-111F5.6, RP11-692E14.1, RP11-63A23.2, OR10X1, RPL23AP56, RP5-926E3.1, ZNF320, CFAP52, AC109815.2,
RPL5P20, MTCO1P31, LHFPL4, KIF18BP1, MTND1P31, MAB21L3, TRIM51JP, TRAV19, GRIN2D, TUBA3GP, AMIGO1, OR1X1P, RPL38P1, RPS27AP14, RP11-108N13.1, ATP2B2, BPIFA3, CTD-3105H18.5, MRPS35P3, THG1L, CCDC190, RP11-372E1.7, KRT18P35, BCRP5, PROP1,
RP11-62H7.3, TRDV2, PPIAP33, DUSP12P1, SUCLG2P4, SLC7A13, CTC-431G16.3, LPAL2, CTD-2560C21.1, NXPH1, RP11-715G15.2, RP11-510M2.7, ARHGAP22, C2CD3, RP11-434D2.9, NEK1, CYP46A1, MTND4P25, MARCHF4, SPATA6L, RP3-364H10.1, RP11-321A17.3, HBG2, FAIM2, AC009500.2,
CTB-95D12.1, SCAPER, RPS6KA5, RP11-483E23.3, MTCO3P4, MTND2P4, RP11-472F14.4, RFPL4AP3, FBXO15, RP11-21I4.2, GHC-1077H7.2, HBA2, ASB4, FAM111B, SKIDA1, NELL2, TIMM50, RP11-216M21.9, RARRES2P3, RPL35AP23, LINC02898, IGHVII-30-43, AC009963.6, BEX2, RP11-807E13.3,
RP11-353J17.3, RP11-497J7.4, CICP26, AP000889.1, AC009961.5, OR6C70, MRPL42P6, OPHN1, DEFB118, RPL7P43, SYT3, POLR2CP1, RP11-174O3.4, SSH1, YPEL2, RP5-945F2.1, RPL32P1, PSG6, YIPF4, OR5AM1P, OR5AK3P, CFHR5, RP11-690C23.4, HMGB1P30, RP4-792G4.3,
SNRPEP6, RP11-206P5.1, HBB, C10orf120, HSBP1P1, RBBP8P1, RP11-570J4.2, OR2AO1P, THEM7P, OR4C7P, AC006115.6, CSN1S2AP, CRACD, MTND4P35, FCN3, GNRHR2, SLC35E3, NPM2, VDAC1P5, AL133475.1, TPH2, VWA5B2, OR9A4, OR2A14, RP1-107N3.2
